Organism: Caenorhabditis elegans
Source: Alliance of Genome Resources disease annotations
Evidence codes: IEA electronic annotation

Associated genes (1):
- pps-1 (Sulfate adenylyltransferase): implicated via orthology, IEA based on PAPSS2 (Hsa), Papss2 (Mmu)

Disease: spondyloepimetaphyseal dysplasia, Pakistani type
A spondyloepimetaphyseal dysplasia that is characterized by short stature, short and bowed lower limbs, mild brachydactyly, kyphoscoliosis, abnormal gait, enlarged knee joints, precocious osteoarthropathy, and normal intelligence.
Identifier: DOID:0050812
Synonyms: BCYM4; brachyolmia type 4 with mild epiphyseal and metaphyseal changes; PAPSS2-RELATED CONDITION; SEMD, Pakistani type; spondylodysplasia and premature pubarche; SPONDYLOEPIMETAPHYSEAL DYSPLASIA, PAPSS2 TYPE
Parent terms: is a autosomal recessive disease; is a spondyloepimetaphyseal dysplasia; is a Growth Disorders; is a Precocious Puberty
